uveal coloboma
Mus musculus, Mouse Genome Informatics, Mammalian Phenotype annotations of single-gene genotypes

congenital defect of the uvea in which some part of the structure is absent

Identifier: MP:0012533
Synonyms: coloboma of the uvea; uvea coloboma
Parent terms: is a abnormal uvea morphology; is a coloboma
Child terms with annotated genes: iris coloboma (11); choroid coloboma (1)

Genes whose perturbation gives this phenotype (2):
- Pax2 (paired box 2): Pax2<M1Bpb>/Pax2<M1Bpb> PMID:20221250
- Rps7 (ribosomal protein S7): Rps7<Zma>/Rps7<+> PMID:23382688

Further genes annotated to more specific terms (11):
- Cited2 (Cbp/p300-interacting transactivator, with Glu/Asp-rich carboxy-terminal domain, 2)
- Cm (coloboma deletion region)
- Dsht
- Glce (glucuronyl C5-epimerase)
- Hs2st1 (heparan sulfate 2-O-sulfotransferase 1)
- Jag1 (jagged 1)
- Ltbp3 (latent transforming growth factor beta binding protein 3)
- Myo10 (myosin X)
- Ndst1 (N-deacetylase/N-sulfotransferase (heparan glucosaminyl) 1)
- Slc13a4 (solute carrier family 13 (sodium/sulfate symporters), member 4)
- Smoc1 (SPARC related modular calcium binding 1)
